Organism: Mus musculus
Source: miEAA, GO Annotations indirect mature

microRNAs (75):
- mmu-miR-329-3p
- mmu-miR-758-3p
- mmu-miR-3088-3p
- mmu-miR-669n
- mmu-miR-466j
- mmu-miR-297a-5p
- mmu-miR-433-3p
- mmu-miR-466n-5p
- mmu-miR-15a-5p
- mmu-miR-3473a
- mmu-miR-466i-5p
- mmu-miR-129-5p
- mmu-miR-376b-3p
- mmu-miR-297b-5p
- mmu-miR-19b-3p
- mmu-miR-2183
- mmu-miR-495-3p
- mmu-miR-101a-3p
- mmu-miR-466m-5p
- mmu-miR-466p-5p
- mmu-miR-451a
- mmu-miR-5101
- mmu-miR-340-5p
- mmu-miR-122-5p
- mmu-miR-592-5p
- mmu-miR-204-5p
- mmu-miR-466l-5p
- mmu-miR-3057-3p
- mmu-miR-7b-5p
- mmu-miR-185-5p
- mmu-miR-223-3p
- mmu-miR-24-3p
- mmu-miR-466a-5p
- mmu-miR-30c-5p
- mmu-miR-188-3p
- mmu-miR-669m-5p
- mmu-miR-200c-3p
- mmu-miR-26a-5p
- mmu-miR-3112-5p
- mmu-miR-216b-5p
- mmu-miR-1187
- mmu-miR-466e-5p
- mmu-miR-1192
- mmu-miR-324-3p
- mmu-miR-3102-5p
- mmu-miR-33-5p
- mmu-miR-9-5p
- mmu-miR-301b-3p
- mmu-miR-3473c
- mmu-miR-339-5p
- mmu-miR-30e-5p
- mmu-miR-149-5p
- mmu-miR-136-5p
- mmu-miR-181a-5p
- mmu-miR-362-3p
- mmu-miR-124-5p
- mmu-miR-466k
- mmu-miR-760-5p
- mmu-miR-26b-5p
- mmu-miR-216a-5p
- mmu-miR-297c-5p
- mmu-miR-1968-5p
- mmu-miR-34b-5p
- mmu-miR-30a-5p
- mmu-miR-3100-5p
- mmu-miR-1892
- mmu-miR-568
- mmu-miR-155-5p
- mmu-miR-450b-3p
- mmu-miR-466i-3p
- mmu-miR-466l-3p
- mmu-miR-882
- mmu-miR-466d-5p
- mmu-miR-343
- mmu-miR-466h-5p

microRNA set: positive regulation of synaptic transmission, glutamatergic (GO:0051968)
